Gene set: malignant ependymoma
Species: Homo sapiens
Database: Harmonizome dataset DISEASES Text-mining Gene-Disease Association Evidence Scores
Description: A malignant glioma that is derived from ependymal cells, a type of glial cell, located_in ventricle lining within the central part of the brain. (Human Disease Ontology, DOID_5074)
Set type: disease
Association: gene-disease associations from automated text-mining of biomedical literature
Measurement: association by text-mining

Genes (59):
EPB41L2, NF2, ARVCF, BCAT1, TLE5, CBX7, CLDN6, GNB1L, SOX6, EPB41, SOX11, PDGFA, HEY2, SOX4, EPHB2, SYP, TGFB2, FANCL, HMOX2, MCRIP2, TNC, FBXW7, GCLC, ROS1, TERT,
E2F1, AQP1, TP53, NOTCH1, ATRX, SMARCB1, WNT5A, PRDX5, ANXA1, SLC5A7, MDM2, TGFB3, EGFR, SOX9, LGALS1, RBFOX3, GFAP, ERBB4, PTER, NKX2-1, CDKN2A, PTEN, MAP2, ERBB3, EWSR1,
AKT1, TXN, MAPK3, NES, PIK3CA, IGF1R, MEN1, PROM1, ABCB1
